Disease: spinocerebellar ataxia 34
Species: Danio rerio
Database: Alliance of Genome Resources disease annotations
Description: An autosomal dominant cerebellar ataxia that is characterized by papulosquamous, ichthyosiform plaques at birth and progressive ataxia, dysarthria, nystagmus and hyporeflexia, has material basis in mutation in the ELOVL4 gene.
Identifier: DOID:0050981
Synonyms: erythrokeratodermia - ataxia; erythrokeratodermia with ataxia; Giroux Barbeau syndrome; spinocerebellar ataxia type 34
Parent terms: is a autosomal dominant cerebellar ataxia; is a Genetic Skin Diseases
Evidence codes: IEA electronic annotation

Associated genes (2):
- elovl4a (ELOVL fatty acid elongase 4a): implicated via orthology, IEA based on ELOVL4 (Hsa)
- elovl4b (ELOVL fatty acid elongase 4b): implicated via orthology, IEA based on ELOVL4 (Hsa)
